Organism: Mus musculus
Source: miEAA, miRTarBase mature

microRNAs (1):
mmu-miR-758-3p

microRNA set: Slc9a8
